GO term: survivin complex
Species: Sus scrofa
Database: Gene Ontology annotations
Description: A protein complex that negatively regulates apoptotic processes. Complex contains a component which belongs to the family of baculoviral IAP (inhibitor of apoptosis) repeat-containing proteins.
Identifier: GO:1990713
Synonyms: Baculoviral IAP repeat-containing protein 5 complex
Parent terms: is a nuclear protein-containing complex
Aspect: cellular component
Evidence codes: IEA electronic annotation

Genes annotated directly (2):
- DIABLO (diablo IAP-binding mitochondrial protein): part of, IEA
- BIRC2 (baculoviral IAP repeat containing 2): part of, IEA
